Organism: Mus musculus
Source: DIANA-TarBase v9 (part 1 of 2)

Targets supported by HITS-CLIP (4307):
1110002E22Rik, 1110004F10Rik, 1700066M21Rik, 1700123O20Rik, 1810030O07Rik, 2010315B03Rik, 2310022B05Rik, 2310061I04Rik, 2410004B18Rik, 2610008E11Rik, 2610021A01Rik, 4833439L19Rik, 4930523C07Rik, 5031439G07Rik, 5730455P16Rik, 6030458C11Rik, 9330159F19Rik, 9530068E07Rik, A430005L14Rik, A630089N07Rik, Aaas, Aak1, Aar2, Aars1, Abca1,
Abca2, Abcb7, Abcc1, Abcd1, Abcd3, Abcf2, Abcf3, Abcg1, Abhd13, Abhd16a, Abhd18, Abhd2, Abi1, Abl2, Ablim1, Ablim3, Abraxas1, Abraxas2, Abtb2, Acadl, Acadvl, Acap1, Acap2, Acbd3, Ackr1,
Ackr3, Acly, Aco1, Aco2, Acot2, Acox1, Acsl1, Acsl3, Acsl4, Actb, Actc1, Actl6a, Actn4, Actr1a, Actr2, Actr3, Actr6, Actr8, Acvr1b, Acvr2a, Acvr2b, Adam10, Adam11, Adam12, Adam17,
Adam19, Adam1a, Adam23, Adam9, Adamts1, Adamts3, Adamts5, Adamts6, Adarb1, Adcy1, Adcy6, Adcy7, Add3, Adgra2, Adgra3, Adgre5, Adgrl1, Adh5, Adm, Adnp, Adnp2, Ado, Adora2b, Adpgk, Adprm,
Adprs, Adrb2, Aebp2, Afap1, Aff1, Aff3, Aff4, Afg2a, Afg3l2, Aftph, Agbl5, Agfg1, Agl, Ago1, Ago2, Ago3, Agpat3, Agpat5, Agps, Agrn, Agtrap, Ahctf1, Ahcyl1, Ahcyl2, Ahdc1,
Ahi1, Ahnak, Ahr, AI597479, AI987944, Aifm1, Ajuba, Ak2, Ak3, Akap10, Akap13, Akap19, Akap6, Akap7, Akap9, Akirin1, Akirin2, Akna, Akr1c18, Akt1, Akt3, Aktip, Alcam, Aldh1l2, Aldh9a1,
Alg10, Alg11, Alg13, Alg2, Alg6, Alkbh4, Alkbh5, Als2, Alyref, Ambra1, Amfr, Ammecr1, Amot, Amotl1, Anapc1, Anapc11, Anapc2, Anapc4, Anapc5, Anapc7, Angel2, Angpt1, Angptl2, Ank2, Ank3,
Ankfy1, Ankhd1, Ankib1, Ankmy2, Ankrd10, Ankrd11, Ankrd13a, Ankrd13c, Ankrd16, Ankrd17, Ankrd44, Ankrd50, Ankrd52, Ankrd6, Ankrd63, Anln, Ano10, Ano3, Ano6, Anp32e, Antxr1, Antxr2, Anxa1, Anxa4, Anxa6,
Anxa7, Aopep, Ap1ar, Ap1b1, Ap1g1, Ap1m1, Ap1s2, Ap1s3, Ap2a2, Ap2b1, Ap2s1, Ap3b1, Ap3m1, Ap3s2, Ap4b1, Ap4e1, Ap4m1, Ap5m1, Apbb1ip, Apbb2, Apc, Apex1, Api5, Apip, Aplp2,
Apmap, Apobec3, App, Appbp2, Appl1, Aqp3, Aqp4, Aqr, Ar, Araf, Arap2, Arcn1, Arel1, Arf1, Arf2, Arf3, Arf5, Arfgap1, Arfgap3, Arfgef2, Arfgef3, Arhgap10, Arhgap11a, Arhgap12, Arhgap15,
Arhgap18, Arhgap19, Arhgap21, Arhgap26, Arhgap27, Arhgap29, Arhgap35, Arhgap4, Arhgap42, Arhgap45, Arhgap5, Arhgap9, Arhgef10l, Arhgef12, Arhgef2, Arhgef3, Arhgef6, Arhgef7, Arid1a, Arid2, Arid3a, Arid3b, Arid4a, Arid4b, Arid5a,
Arid5b, Arih1, Ark2n, Arl1, Arl13b, Arl14ep, Arl2bp, Arl3, Arl4c, Arl5a, Arl5b, Arl8a, Arl8b, Arln, Armc1, Armc10, Armc8, Armcx1, Armcx5, Arnt, Arpc1a, Arpc1b, Arpc3, Arpc4, Arpc5,
Arpc5l, Arpp19, Arpp21, Arrdc3, Arx, Asah1, Asap2, Asb3, Asb5, Asb7, Ascc1, Ascc2, Ascc3, Ascl2, Asf1b, Ash1l, Ash2l, Asns, Asnsd1, Asph, Aspm, Astn1, Asxl1, Asxl2, Atad1,
Atad2b, Atad5, Ate1, Atf2, Atf4, Atf6, Atf7, Atf7ip, Atg13, Atg16l1, Atg2b, Atg3, Atg5, Atg9a, Atl2, Atmin, Atosa, Atosb, Atp11a, Atp11b, Atp13a3, Atp1a3, Atp1b1, Atp1b2, Atp1b3,
Atp2a2, Atp2b1, Atp2c1, Atp5f1a, Atp5f1b, Atp5f1d, Atp5po, Atp6ap2, Atp6v0d1, Atp6v0d2, Atp6v0e, Atp6v1a, Atp7a, Atp8b2, Atp8b4, Atp9b, Atr, Atrn, Atrnl1, Atrx, Atxn1, Atxn10, Atxn1l, Atxn2l, Atxn3,
Atxn7, Atxn7l3, Atxn7l3b, AU041133, Aurkb, Auts2, Avl9, AW146154, Axin2, Azin1, B230219D22Rik, B3galnt1, B3gnt2, B4galt1, B4galt3, B4galt4, B4galt5, B4galt7, Babam1, Bach1, Bach2, Bag6, Bahd1, Baiap2, Baiap2l1,
Bard1, Bax, Baz1a, Baz1b, Baz2a, Baz2b, Bbip1, Bbs5, Bbs9, Bbx, BC004004, BC005537, Bcap29, Bcap31, Bcar3, Bcas2, Bcat1, Bcat2, Bcl11b, Bcl2, Bcl2l11, Bcl6, Bcl7b, Bcl9, Bcl9l,
Bclaf1, Bcor, Bcr, Bdp1, Becn1, Bend4, Bex3, Bhlhe40, Bhlhe41, Bicc1, Bicd2, Bicdl1, Bicra, Bin1, Birc2, Birc3, Birc6, Bkgd, Blcap, Blm, Blmh, Bltp1, Bltp2, Bltp3b, Blzf1,
Bmi1, Bmp1, Bmp2k, Bmp7, Bmpr1a, Bmpr2, Bms1, Bnc2, Bnip2, Bnip3l, Bod1, Bod1l, Bola2, Bop1, Bora, Bpnt2, Bptf, Braf, Brap, Brca1, Brd1, Brd10, Brd3, Brd4, Brd7,
Brd8, Brdt, Bri3bp, Brix1, Brk1, Brms1l, Brwd1, Brwd3, Bscl2, Bsg, Btaf1, Btbd10, Btbd3, Btbd7, Btbd8, Btbd9, Btg1, Btla, Bub1, Bub1b, Bud13, Bzw1, C1galt1, C1galt1c1, C1qtnf3,
C330018D20Rik, Ca12, Ca13, Ca2, Ca9, Caap1, Cab39, Cabin1, Cacna1d, Cacna1e, Cacna1s, Cacna2d1, Cacnb4, Cacul1, Cad, Calcrl, Cald1, Calm1, Calm2, Calr, Calu, Camk2b, Camk2d, Camk2g, Camk2n1,
Camsap2, Camta2, Cand1, Cant1, Canx, Cap1, Capn10, Capn6, Capn7, Caprin1, Caprin2, Capza1, Capza2, Card6, Carf, Carm1, Casc3, Casp2, Casp3, Casp6, Casp8, Casp8ap2, Casq2, Cast, Castor1,
Casz1, Cat, Cav1, Cbfb, Cbl, Cblb, Cbln2, Cbx4, Cbx5, Cbx7, Cbx8, Cc2d1b, Ccar1, Ccar2, Ccdc12, Ccdc127, Ccdc14, Ccdc141, Ccdc167, Ccdc181, Ccdc186, Ccdc25, Ccdc50, Ccdc6, Ccdc80,
Ccdc82, Ccdc88c, Ccdc93, Ccl3, Ccl7, Ccm2, Ccn4, Ccna2, Ccnb2, Ccnc, Ccnd2, Ccndbp1, Ccne1, Ccne2, Ccng1, Ccng2, Ccni, Ccnj, Ccnk, Ccnl1, Ccnl2, Ccnt1, Ccnt2, Ccny, Ccp110,
Ccpg1, Ccser2, Cct3, Cct4, Cct5, Cct7, Cd151, Cd164, Cd19, Cd2, Cd200, Cd274, Cd28, Cd2ap, Cd2bp2, Cd3e, Cd44, Cd47, Cd53, Cd74, Cd80, Cd83, Cd99l2, Cdc123, Cdc14b,
Cdc16, Cdc23, Cdc34, Cdc34b, Cdc37, Cdc42, Cdc42bpa, Cdc45, Cdc50a, Cdc5l, Cdc7, Cdc73, Cdca7l, Cdh13, Cdh2, Cdin1, Cdip1, Cdipt, Cdk1, Cdk12, Cdk14, Cdk16, Cdk17, Cdk18, Cdk2,
Cdk5r1, Cdk6, Cdk8, Cdk9, Cdkl3, Cdkl5, Cdkn1a, Cdkn1b, Cdkn2aip, Cdkn2c, Cdkn3, Cdon, Cdr2, Cds2, Cdyl, Cebpg, Celf1, Celf2, Cemip2, Cenpc1, Cenpe, Cenpf, Cenpi, Cenpl, Cenpq,
Cep120, Cep170b, Cep20, Cep41, Cep43, Cep55, Cep57, Cep76, Cep85, Cep85l, Cep97, Cept1, Cers6, Cert1, Cfap97, Cfdp1, Cfh, Cfl1, Cfl2, Cflar, Cggbp1, Chac1, Champ1, Chchd4, Chd1,
Chd2, Chd3, Chd4, Chd6, Chd7, Chd8, Chd9, Cherp, Chfr, Chic1, Chka, Chmp1b, Chmp3, Chmp6, Chmp7, Chn1, Chordc1, Chpt1, Chst1, Chst14, Chst2, Chsy1, Chuk, Cibar1, Cic,
Cisd2, Cish, Cited2, Ckap5, Clasp1, Clasp2, Clcc1, Clcn3, Cldn10, Cldn12, Clic4, Clint1, Clip1, Clk1, Clk2, Clk3, Clk4, Clmp, Clock, Clp1, Clpx, Clta, Cltc, Cluh, Cmah,
Cmas, Cmtm4, Cmtr2, Cnbp, Cnep1r1, Cnih1, Cnih4, Cnksr2, Cnksr3, Cnn3, Cnot1, Cnot10, Cnot12, Cnot2, Cnot4, Cnot6, Cnot6l, Cnot7, Cntn1, Cntrl, Cobl, Cobll1, Cog1, Cog3, Cog4,
Cog6, Col12a1, Col1a2, Col3a1, Col4a1, Col5a1, Col6a1, Col6a2, Col6a3, Col8a1, Colgalt1, Copa, Copb1, Copb2, Cope, Copg1, Copg2, Cops2, Cops5, Coq10b, Coq5, Coq6, Coq8b, Coro1a, Coro1b,
Coro2a, Coro6, Coro7, Cox11, Cox14, Cox17, Cox4i1, Coxfa4, Cpd, Cpe, Cpeb1, Cpeb2, Cpeb4, Cplane1, Cpne1, Cpne2, Cpne3, Cpne6, Cpne8, Cpox, Cpsf2, Cpsf4, Cpsf6, Cpt1a, Cramp1,
Creb1, Creb3l1, Crebbp, Crebl2, Crebrf, Crebzf, Creld2, Crem, Crip1, Cript, Crk, Crlf2, Crlf3, Crot, Crtc1, Crtc3, Cry2, Cryab, Cryl1, Csde1, Cse1l, Csf2, Csgalnact1, Csnk1a1, Csnk1d,
Csnk1e, Csnk1g1, Csnk1g3, Csnk2a1, Csnk2a2, Cspg4, Csrnp2, Csrp3, Cst3, Cst7, Cstf2, Ctbp1, Ctc1, Ctcf, Ctdsp2, Ctdspl, Ctdspl2, Ctif, Ctla4, Ctnna1, Ctnnb1, Ctsb, Ctsc, Cttnbp2nl, Cul1,
Cul2, Cul3, Cul4a, Cul4b, Cul5, Cux1, Cwf19l2, Cxadr, Cxcr4, Cyb5r4, Cyfip1, Cyfip2, Cyld, Cyp11a1, Cyp1b1, Cyp20a1, Cyp26b1, Cyria, Cyrib, Cytip, D16Ertd472e, D5Ertd579e, Daam1, Dab2ip, Dag1,
Dagla, Dap3, Dars1, Dbf4, Dbndd2, Dbnl, Dbr1, Dcaf1, Dcaf11, Dcaf12, Dcaf13, Dcaf17, Dcaf6, Dcaf7, Dcaf8, Dcbld2, Dck, Dclk1, Dcp1a, Dcp2, Dctn5, Dcun1d1, Dcun1d3, Dcun1d4, Dcun1d5,
Ddhd1, Ddit4, Ddr2, Ddx1, Ddx11, Ddx17, Ddx19b, Ddx21, Ddx23, Ddx24, Ddx39a, Ddx39b, Ddx3x, Ddx3y, Ddx46, Ddx47, Ddx5, Ddx52, Ddx54, Ddx55, Ddx6, Decr1, Def6, Dek, Dennd10,
Dennd1b, Dennd3, Dennd4a, Dennd5a, Dennd5b, Dennd6a, Denr, Deptor, Derl1, Des, Desi2, Dexi, Dgcr2, Dgka, Dgkd, Dgkq, Dhcr24, Dhrs7b, Dhx35, Dhx40, Dhx57, Dhx9, Diaph1, Diaph2, Dicer1,
Dio2, Dip2b, Dip2c, Dipk1a, Dis3, Dlc1, Dlg1, Dlg5, Dlgap2, Dlst, Dmwd, Dmxl1, Dnaaf9, Dnaja1, Dnaja2, Dnaja4, Dnajb1, Dnajb14, Dnajb2, Dnajb4, Dnajb5, Dnajc13, Dnajc21, Dnajc27, Dnajc3,
Dnajc30, Dnajc5, Dnajc7, Dnajc8, Dnal1, Dnase2a, Dner, Dnmbp, Dnmt3a, Dntt, Dnttip2, Dock10, Dock11, Dock3, Dock7, Dock8, Dock9, Dok1, Donson, Dop1a, Dpm1, Dpp8, Dpy19l1, Dpy19l4, Dpysl2,
Dpysl3, Dr1, Dram1, Drg1, Drosha, Dse, Dsel, Dst, Dstyk, Dtd2, Dtwd2, Dtx2, Dus2, Dusp1, Dusp16, Dusp18, Dusp22, Dusp4, Dusp7, Dvl3, Dync1h1, Dync1li1, Dync1li2, Dynll2, Dynlt3,
Dyrk1a, E130308A19Rik, E2f1, E2f2, E2f3, E2f5, E2f6, E2f7, Eaf1, Eapp, Echdc1, Echs1, Ecpas, Edc4, Edem1, Edil3, Edn1, Edrf1, Eea1, Eef1a1, Eef1b2, Eef1d, Eef2k, Eeig1, Efemp2,
Efr3a, Eftud2, Egln3, Egr1, Egr2, Egr3, Ehbp1, Ehbp1l1, Ehd4, Ehhadh, Ehmt1, Ei24, Eif1, Eif1a, Eif1ax, Eif1b, Eif2a, Eif2ak4, Eif2s2, Eif3a, Eif3b, Eif3e, Eif3f, Eif3i, Eif4a2,
Eif4b, Eif4e, Eif4enif1, Eif4g1, Eif4g2, Eif4h, Eif5, Eif5b, Eif6, Elavl4, Elf1, Elf2, Elf4, Elk3, Elk4, Ell2, Elmo2, Eloa, Elovl1, Elovl5, Elovl6, Elp1, Elp2, Elp6, Emb,
Emc10, Eml1, Eml4, Eml6, Emsy, En1, Enah, Enc1, Endod1, Enho, Eno1, Eno3, Enpp2, Enpp4, Ensa, Entpd6, Entpd7, Entr1, Entrep3, Eogt, Ep300, Ep400, Epas1, Epb41l1, Epb41l2,
Epb41l3, Epc1, Epc2, Epdr1, Epg5, Epha2, Epha4, Epha7, Epm2a, Eprs1, Eps15, Eps15l1, Eral1, Erap1, Erbb3, Erbin, Erc1, Erg28, Eri2, Erich1, Erlin1, Erlin2, Ero1a, Erp29, Errfi1,
Esco1, Esd, Esrrg, Esyt1, Esyt2, Etf1, Etfbkmt, Ethe1, Etnk1, Ets1, Ets2, Etv6, Evi2, Evi5, Exd2, Exoc2, Exoc5, Exoc6, Exoc8, Exosc10, Exosc7, Exosc8, Extl2, Eya1, Eya3,
Eya4, Ezh1, Ezh2, Fads1, Fads3, Faf2, Faim, Fam107b, Fam114a2, Fam117a, Fam117b, Fam120b, Fam133b, Fam135a, Fam168a, Fam168b, Fam185a, Fam193a, Fam199x, Fam222b, Fam234b, Fam3c, Fam43a, Fam53c, Fam76a,
Fam76b, Fam78a, Fam8a1, Fam91a1, Fam98b, Fancf, Fanci, Far1, Farp2, Farsb, Fas, Fasl, Fasn, Fastkd3, Fastkd5, Fat3, Fbln2, Fbln5, Fbn1, Fbrs, Fbxl18, Fbxl19, Fbxl20, Fbxl3, Fbxl4,
Fbxl5, Fbxo11, Fbxo21, Fbxo22, Fbxo28, Fbxo3, Fbxo30, Fbxo32, Fbxo33, Fbxo38, Fbxo42, Fbxo45, Fbxo8, Fbxw11, Fbxw7, Fcho1, Fcho2, Fdft1, Fech, Fem1b, Fem1c, Fer, Fermt3, Fgd6, Fgf14,
Fgf2, Fgfr1op2, Fh1, Fhip2a, Filip1, Firrm, Fis1, Fitm2, Fiz1, Fkbp1a, Fkbp4, Fkbp5, Fktn, Flcn, Flii, Flna, Flnb, Flnc, Flot2, Flrt2, Flrt3, Flywch1, Fmn1, Fmn2, Fmnl1,
Fmnl3, Fmr1, Fnbp1, Fnbp1l, Fnbp4, Fndc3a, Fndc3b, Fnip1, Fnip2, Focad, Fos, Fosl2, Foxc1, Foxf2, Foxj3, Foxk1, Foxk2, Foxm1, Foxn2, Foxn3, Foxo1, Foxo3, Foxo4, Foxp1, Foxred2,
Frat2, Frmd4a, Frmd6, Frmd8, Frrs1l, Frs2, Fryl, Fst, Fstl1, Fth1, Fto, Fubp1, Fubp3, Fuca1, Fundc1, Fus, Fut4, Fut9, Fuz, Fxr1, Fyb1, Fzd6, Fzd7, G2e3, G3bp1,
G3bp2, G6pd2, G6pdx, Gaa, Gabbr2, Gabpa, Gabpb1, Gabpb2, Gabra6, Gabrb3, Galnt1, Galnt3, Galnt7, Gan, Ganab, Gapvd1, Garre1, Gars1, Gas7, Gata3, Gatad2b, Gatd1, Gatm, Gbe1, Gbp2,
Gbp4, Gbp5, Gbp7, Gca, Gcc2, Gclc, Gcnt4, Gdi1, Gdpd1, Gfer, Gfi1, Gfod1, Gfpt1, Gga2, Gga3, Ggta1, Ghitm, Gigyf1, Gigyf2, Gimap6, Gins1, Git1, Git2, Gja1, Glcci1,
Glrb, Glrx2, Gls, Glt8d1, Gltp, Glud1, Glul, Gm10226, Gm12258, Gm20604, Gm35315, Gm45871, Gm49394, Gm49804, Gm5141, Gm6793, Gm7072, Gm8369, Gmcl1, Gmfb, Gmip, Gmps, Gna11, Gna12, Gna13,
Gnai2, Gnai3, Gnao1, Gnaq, Gnas, Gnb1, Gnb2, Gnl3l, Gnpda2, Gnptab, Gns, Golga1, Golga4, Golgb1, Golim4, Golph3, Golph3l, Gopc, Gorab, Gosr1, Gosr2, Gpalpp1, Gpam, Gpat3, Gpatch2,
Gpbp1, Gpcpd1, Gpd1l, Gpd2, Gpkow, Gpm6a, Gpm6b, Gpn3, Gpr137, Gpr146, Gpr174, Gpr18, Gprasp1, Gprc5b, Gps1, Gpsm1, Gpsm2, Gpt2, Gpx1, Gramd1b, Gramd1c, Gramd2b, Grb2, Gria2, Gria3,
Grik1, Grin2b, Grk2, Grk6, Grm1, Grm5, Grtp1, Gsdmd, Gsk3b, Gskip, Gstcd, Gstp3, Gtf2a1, Gtf2a2, Gtf2f2, Gtf2h1, Gtf2i, Gtf2ird1, Gtf3a, Gtf3c2, Gtf3c3, Gtf3c4, Gtpbp1, Gucy1a1, Gucy1b1,
Gulp1, Gyg1, Gypc, Gys1, Gzf1, Gzma, Gzmb, H13, H2-D1, H2-Eb1, H2-K1, H2ac22, H2ax, H4c14, H4c16, H6pd, Hacd1, Hacl1, Hadha, Hapln4, Haus2, Haus6, Hcfc1, Hcfc2, Hdac2,
Hdac4, Hdlbp, Heatr1, Heatr3, Heatr5b, Heatr6, Hectd1, Hectd2, Hectd3, Hectd4, Heg1, Hells, Helz, Helz2, Herc1, Herc2, Herc3, Herc6, Hexa, Hexim1, Hgf, Hgs, Hic2, Hif1a, Hif3a,
Hinfp, Hint1, Hipk1, Hipk2, Hipk3, Hira, Hivep1, Hivep3, Hjurp, Hk1, Hltf, Hmbox1, Hmbs, Hmgcr, Hmgcs1, Hmgn1, Hmgn5, Hmgxb3, Hmgxb4, Hmmr, Hnrnpa0, Hnrnpa1, Hnrnpa2b1, Hnrnpa3, Hnrnpd,
Hnrnph1, Hnrnph2, Hnrnph3, Hnrnpk, Hnrnpl, Hnrnpll, Hnrnpm, Hnrnpr, Hnrnpu, Hnrnpul1, Hnrnpul2, Homer1, Hook1, Hook3, Hoxa11, Hoxa5, Hoxc13, Hoxc6, Hpcal4, Hprt1, Hps5, Hpse, Hrc, Hs2st1, Hs3st3b1,
Hsbp1, Hsd11b1, Hsd17b4, Hsd17b7, Hsdl2, Hspa12a, Hspa14, Hspa4, Hspa4l, Hspa5, Hspb2, Hspg2, Hsph1, Htt, Hus1, Huwe1, Hvcn1, Hycc1, Iah1, Iars1, Ibtk, Icam1, Ice1, Id2, Idh1,
Iffo1, Iffo2, Ifnar1, Ifngr1, Ift20, Ift54, Ift81, Igf1, Igf1r, Igf2bp1, Igf2bp2, Igf2bp3, Igf2r, Igfbp1, Igfbp3, Igfbp4, Igip, Igsf9b, Ikzf1, Ikzf2, Ikzf3, Ikzf4, Ikzf5, Il10ra, Il12rb2,
Il2, Il21, Il21r, Il2ra, Il2rb, Il33, Il4ra, Il6, Il6ra, Il6st, Il7r, Ilf3, Ilk, Immt, Impa1, Impa2, Incenp, Ing1, Ing3, Ing4, Inhba, Inip, Inka2, Ino80, Ino80d,
Inpp4a, Inpp4b, Inpp5b, Inpp5e, Inpp5k, Insig1, Insig2, Insr, Ints12, Ints13, Ints4, Ints8, Ip6k1, Ip6k2, Ipo13, Ipo4, Ipo5, Ipo7, Ipo8, Ipp, Ippk, Iqcb1, Iqgap1, Iqgap2, Iqschfp,
Iqsec1, Irak1, Ireb2, Irf2bp2, Irf2bpl, Irf9, Irs1, Irs2, Isca2, Islr, Itch, Itfg1, Itga3, Itga4, Itga5, Itga6, Itga7, Itgal, Itgav, Itgb1, Itgb2, Itgb3, Itgb6, Itgb7, Itgb8,
Itk, Itm2a, Itpk1, Itpr2, Itpr3, Itprid2, Itpripl2, Itsn1, Itsn2, Ivns1abp, Jade1, Jade2, Jade3, Jag1, Jak1, Jak2, Jarid2, Jazf1, Jcad, Jdp2, Jkamp, Jmjd1c, Jmjd8, Jmy, Jph1,
Jpt1, Jund, Jup, Kansl1, Kansl1l, Kantr, Kars1, Kat14, Kat2b, Kat6a, Kat6b, Kat7, Katna1, Katnbl1, Kbtbd11, Kbtbd2, Kcmf1, Kcnh1, Kcnj10, Kcnj2, Kcnk10, Kcnk5, Kcnma1, Kcnn4, Kcnq3,
Kctd9, Kdelr1, Kdm1a, Kdm2a, Kdm3b, Kdm4a, Kdm4b, Kdm5a, Kdm5b, Kdm5c, Kdm6a, Kdm7a, Kdsr, Keap1, Khnyn, Khsrp, Kidins220, Kif11, Kif13a, Kif13b, Kif16b, Kif1b, Kif21b, Kif23, Kif2a,
Kif2c, Kif3b, Kif4, Kif5b, Kifap3, Kifbp, Klf10, Klf11, Klf13, Klf2, Klf3, Klf4, Klf5, Klf6, Klf7, Klf9, Klhdc10, Klhdc2, Klhl13, Klhl15, Klhl18, Klhl2, Klhl24, Klhl26, Klhl28,
Klhl30, Klhl41, Klhl42, Klhl5, Klhl6, Klhl8, Klhl9, Kmt2a, Kmt2c, Kmt2d, Kmt2e, Kmt5b, Knl1, Kntc1, Kpna1, Kpna3, Kpna4, Kpna6, Kpnb1, Kras, Krcc1, Kremen1, Krit1, Krt16, Ksr1,
Ktn1, L3mbtl3, Lama2, Lamb1, Lamc1, Lamp2, Lamp5, Lancl3, Laptm4b, Laptm5, Larp1, Larp4, Larp4b, Lasp1, Lat, Lats1, Lats2, Lbh, Lbr, Lclat1, Lcmt1, Lcorl, Lcp1, Ldah, Ldha,
Ldlr, Ldlrap1, Lef1, Lemd3, Leo1, Leprotl1, Lgals1, Lgals3bp, Lgals8, Lif, Lifr, Lig3, Lima1, Limd1, Limk2, Lims1, Lin54, Lin7c, Lipa, Lipg, Lman1, Lmbrd1, Lmbrd2, Lmf2, Lmo2,
Lmo4, Lmod2, Lmtk2, Lnpep, Lnpk, Lonp1, Lonrf3, Lox, Lpar4, Lpcat1, Lpgat1, Lpin1, Lpin2, Lpp, Lrba, Lrch1, Lrch3, Lrig2, Lrp1, Lrp10, Lrp11, Lrp12, Lrp4, Lrp6, Lrpprc,
Lrrc1, Lrrc32, Lrrc41, Lrrc57, Lrrc58, Lrrc8a, Lrrc8b, Lrrc8d, Lrrcc1, Lrrfip1, Lrrn1, Lsm1, Lsm12, Lsm14a, Lsm14b, Lsm8, Lsp1, Lss, Ltap1, Ltb, Ltbp1, Ltbp3, Ltbr, Ltn1, LTO1,
Luc7l2, Luc7l3, Luzp1, Lxn, Ly6a, Ly75, Lyar, Lyplal1, Lysmd3, Lyst, Lztr1, Lzts3, M6pr, Macf1, Macir, Macroh2a1, Mad2l1, Madd, Maea, Maf, Maf1, Mafg, Maged1, Magi1, Magi3,
Malt1, Maml1, Maml2, Maml3, Man1a, Man2a1, Manea, Map1a, Map1b, Map2, Map2k3, Map2k4, Map2k6, Map2k7, Map3k1, Map3k10, Map3k12, Map3k14, Map3k2, Map3k20, Map3k5, Map3k8, Map4, Map4k2, Map4k4,
Map4k5, Map7d1, Map7d2, Mapk1, Mapk1ip1l, Mapk3, Mapk6, Mapk8, Mapk8ip3, Mapkapk2, Mapre1, Mapre2, Mapt, Marchf2, Marchf3, Marchf6, Marchf7, Marchf8, Marcks, Marf1, Mark2, Mars1, Mast3, Mast4, Mat2a,
Matr3, Mau2, Mbd1, Mbd5, Mblac2, Mbnl1, Mbnl2, Mbnl3, Mboat1, Mboat2, Mboat7, Mbtps1, Mcc, Mcfd2, Mcm3, Mcm3ap, Mcm4, Mcm5, Mcm6, Mcmbp, Mcur1, Mdfic, Mdh1, Mdh2, Mdm2,
Mdm4, Mdn1, Mecp2, Med1, Med12, Med12l, Med13, Med13l, Med14, Med22, Med23, Med26, Med28, Med6, Med7, Med8, Med9, Medag, Mef2a, Mef2c, Mef2d, Megf10, Megf9, Melk, Mest,
Met, Metap1, Metap2, Mettl18, Mettl5, Mettl9, Mex3a, Mex3b, Mex3c, Mfap1b, Mfap3, Mfap3l, Mfhas1, Mfn2, Mfsd1, Mfsd6, Mga, Mgat2, Mgat3, Mgat5, Mia3, Mib1, Micos10, Micu2, Micu3,
Mideas, Midn, Mier3, Miga2, Mindy2, Mindy3, Mink1, Mios, Mitf, Mki67, Mkln1, Mknk2, Mlec, Mlh3, Mllt3, Mllt6, Mlx, Mlxip, Mlycd, Mmadhc, Mmd, Mmp2, Mmut, Mnt, Mob1a,
Mob1b, Mogs, Mon1b, Mon2, Morc3, Morc4, Morf4l2, Mosmo, Mospd2, Mospd3, Mov10, Mphosph8, Mplkip, Mpp1, Mprip, Mpzl3, Mrpl18, Mrpl3, Mrpl58, Mrps14, Ms4a4b, Ms4a4c, Ms4a6b, Msantd3, Msh6,
Msl1, Msl2, Msl3, Msln, Mt3, Mta2, Mtbp, Mtdh, Mterf2, Mterf3, Mtf1, Mtf2, Mtfr1, Mtfr1l, Mthfd1l, Mthfd2, Mthfr, Mtif2, Mtmr12, Mtmr2, Mtmr3, Mtmr4, Mtmr6, Mto1, Mtor,
Mtpn, Mtr, Mtx3, Mxd1, Mxd3, Mxd4, Mxi1, Myb, Mybbp1a, Mybl1, Myc, Mycbp, Mycbp2, Mycl, Myg1, Myh1, Myh10, Myh3, Myh8, Myh9, Myl6, Mylip, Mylpf, Mynn, Myo10,
Myo18a, Myo1c, Myo1e, Myo5a, Myo6, Myo9a, Myo9b, Myof, Myog, Myom1, Myom2, Myom3, Mysm1, Myzap, Mzt2, N4bp1, N4bp2, Naa15, Naa16, Naa20, Naa30, Naa38, Naa40, Naa50, Nab1,
Nabp1, Nacc1, Nacc2, Nadk, Nae1, Naglu, Nampt, Nap1l1, Nap1l5, Napa, Napg, Narf, Nasp, Nav2, Nav3, Nbas, Nbeal1, Nbl1, Nbr1, Ncam1, Ncan, Ncapd2, Ncapd3, Ncapg, Ncapg2,
Ncaph2, Nceh1, Nck1, Nckap1, Nckap1l, Nckap5, Ncoa1, Ncoa3, Ncoa6, Ncoa7, Ncor1, Ncor2, Ndrg1, Ndrg2, Ndrg3, Ndufa3, Ndufb10, Ndufc2, Ndufs1, Ndufs6, Ndufv2, Neb, Nectin3, Nedd4, Nedd4l,
Nedd9, Negr1, Nek1, Nek2, Nek7, Nelfb, Nell1, Nemp1, Nenf, Neo1, Nes, Neu3, Neurl1b, Neurl4, Nf1, Nf2, Nfasc, Nfatc1, Nfatc2, Nfatc3, Nfe2l1, Nfib, Nfic, Nfix, Nfkb1,
Nfkb2, Nfkbia, Nfkbid, Nfkbie, Nfkbiz, Nfx1, Nfxl1, Nfyb, Ngly1, Nhlrc2, Nhp2, Nhsl1, Nid1, Nin, Nip7, Nipa2, Nipbl, Nipsnap2, Nisch, Nkap, Nkrf, Nktr, Nlgn1, Nlgn3, Nlrc5,
Nmd3, Nme1, Nmi, Nmnat1, Nmt1, Noa1, Nob1, Noc2l, Noct, Nol10, Nol4l, Nol8, Nol9, Nom1, Nop2, Nop56, Notch1, Notch2, Notch3, Npat, Npc2, Npepps, Nploc4, Npm1, Nptn

microRNA: mmu-miR-181a-5p
